dorsal vessel wall cell
Drosophila melanogaster, Alliance of Genome Resources curated wild-type expression

Cell that is or will become part of the wall of the dorsal vessel.

Identifier: FBbt:00001666
Parent terms: is a somatic cell
Child terms with annotated genes: cardial cell (22); embryonic cardioblast (36)

Genes expressed here (32):
- Mef2 (Myocyte enhancer factor 2): (embryonic stage, northern) PMID:7605749; (embryonic stage 16, in situ reporter) PMID:9034334; 9 more
- pygo (pygopus): (adult stage, immunohistochemistry) PMID:24046329
- l(3)A6-3-56 (lethal (3) A6-3-56): (embryonic stage 17, in situ reporter) PMID:28305845; (embryonic stage 15, in situ reporter) PMID:28305845; 1 more
- Mp (Multiplexin): (embryonic stage 15, immunohistochemistry) PMID:23825967
- bab2 (bric a brac 2): (embryonic stage 12, immunohistochemistry) PMID:18056427; (embryonic stage 13, immunohistochemistry) PMID:18056427; 1 more
- Dg (Dystroglycan): (embryonic stage 16, immunohistochemistry) PMID:23825967
- Itpr (Inositol 1,4,5,-trisphosphate receptor): (embryonic stage 13, immunohistochemistry) PMID:7556937
- tup (tailup): (embryonic stage 15, RNA in situ) PMID:19088091; (embryonic stage 14, RNA in situ) PMID:19088091; 7 more
- shg (shotgun): (embryonic stage 14, immunohistochemistry) PMID:18250318; (embryonic stage 14, RNA in situ) PMID:18250318
- disco (disconnected): (embryonic stage 14, immunohistochemistry) PMID:1901263; (embryonic stage 13, immunohistochemistry) PMID:1901263; 1 more
- Doc1 (Dorsocross1): (embryonic stage, immunohistochemistry) PMID:12783790
- eve (even skipped): (embryonic stage 11, immunohistochemistry) PMID:12075344; (embryonic stage, protein expression) PMID:7915669
- Doc2 (Dorsocross2): (embryonic stage, immunohistochemistry) PMID:12783790
- how (held out wings): (embryonic stage 16, immunohistochemistry) PMID:23825967; (embryonic stage 14, in situ reporter) PMID:28305845; 8 more
- apt (apontic): (embryonic stage 11, northern) PMID:9384592; (embryonic stage 13, northern) PMID:9384592; 6 more
- Doc3 (Dorsocross3): (embryonic stage, immunohistochemistry) PMID:12783790
- betaTub60D (beta-Tubulin at 60D): (dorsal closure stage, in situ reporter) PMID:28305845; (embryonic stage 14, in situ reporter) PMID:28305845; 5 more
- Hand (hand): (early third instar larval stage, in situ reporter) PMID:23026211; (embryonic stage 16, in situ reporter) PMID:23026211; 11 more
- GluRIID (Glutamate receptor IID): (dorsal closure stage, RNA in situ) PMID:15788778; (embryonic stage 17, RNA in situ) PMID:15788778; 5 more
- Sur (Sulfonylurea receptor): (embryonic stage 16, immunohistochemistry) PMID:17904115; (embryonic stage 14, RNA in situ) PMID:16882722; 4 more
- bap (bagpipe): (embryonic stage 17, northern) PMID:8101173; (embryonic stage 13, northern) PMID:8101173; 3 more
- lbe (ladybird early): (embryonic stage 14, immunohistochemistry) PMID:15282158
- H15 (H15): (adult stage, immunohistochemistry) PMID:24046329
- Ten-m (Tenascin major): (embryonic stage 13, RNA in situ) PMID:8070401; (embryonic stage 13, immunohistochemistry) PMID:7514504; 2 more
- sli (slit): (embryonic stage 14, immunohistochemistry) PMID:16360689; (embryonic stage 15, in situ reporter) PMID:2176636; 5 more
- svp (seven up): (embryonic stage 16, RNA in situ) PMID:15282158; (embryonic stage 15, RNA in situ) PMID:15282158; 1 more
- Galphai (G protein alpha subunit i): (embryonic stage 14, immunohistochemistry) PMID:1782864; (embryonic stage 15, immunohistochemistry) PMID:1782864; 3 more
- Dys (Dystrophin): (embryonic stage 16, immunohistochemistry) PMID:18221418
- zfh1 (Zn finger homeodomain 1): (embryonic stage, immunohistochemistry) PMID:1680377; (embryonic stage, immunohistochemistry) PMID:7915669; 1 more
- tin (tinman): (embryonic stage 16, immunohistochemistry) PMID:26983369; (embryonic stage 16, immunohistochemistry) PMID:10660673; 29 more
- trol (terribly reduced optic lobes): (embryonic stage 14, in situ reporter) PMID:23510717; (embryonic stage 17, in situ reporter) PMID:23510717; 2 more
- robo1 (roundabout 1): (embryonic stage 14, immunohistochemistry) PMID:16360689; (embryonic stage 15, immunohistochemistry) PMID:16360689; 2 more

Further genes annotated to more specific terms (36):
abd-A Antp Cf2 CG5080 crp Delta fend Galphao Ih jumu LanA lin-28 loh mew mib2 Mipp1 mir-92b mthl5 NetB phu prc rau rhea sd Sdc
shakB Tg Tl tnc Traf4 twi Ubx unc-5 vkg wg Wnt4
